# TG(18:1(11Z)/18:0/18:1(9Z))[iso6]

Organism: Homo sapiens
Source: Harmonizome dataset HMDB Metabolites of Enzymes
Set type: metabolite
Association: protein-metabolite associations by manual literature curation
Measurement: association by literature curation

Genes (26):
LIPE, LIPG, PLIN4, PNPLA4, GPAT3, PNLIPRP3, APOC2, LPL, CEL, MGLL, P4HB, DGAT2, DGAT1, LIPF, MTTP, CES1, MOGAT3, MOGAT2, PNLIPRP1, PNPLA2, PLB1, PNPLA3, PNLIP, LIPC, MOGAT1,
PNLIPRP2

Link: http://www.hmdb.ca/metabolites/HMDB10446
